Gene list: granulocyte activation
Species: Homo sapiens
Database: Harmonizome dataset GO Biological Process Annotations
Description: The change in morphology and behavior of a granulocyte resulting from exposure to a cytokine, chemokine, cellular ligand, or soluble factor. (Gene Ontology, GO_0036230)
Link: http://amigo.geneontology.org/amigo/term/GO:0036230
Set type: biological process
Association: gene-biological process associations from curated gene annotations
Measurement: association by literature curation

Genes (23):
STXBP3, ACKR2, PRKCD, SYK, CCL5, KMT2E, TYROBP, FCER1G, CXCR2, CCL3, STX11, STXBP2, VAMP8, VAMP7, F2RL1, PI4K2A, VAMP2, PREX1, PRG3, CXCR4, CXCL8, ANXA3, MYO1F
